Syndactyly
Homo sapiens, Enrichr library DisGeNET

Set type: genes associated with a disease
Resource: https://www.disgenet.org

Genes (84):
BMP2, ANKRD11, UVRAG, CCDC22, FRAS1, RAC1, LMNA, IHH, GDF5, CACNA1C, BBS1, YY1AP1, SOST, BBS5, EP300, ACSL3, HOXD12, SALL4, TCF12, CKAP4, PDE6D, FIG4, JAG2, DLL4, CHRNG,
MKS1, FGD1, PRKD1, BCOR, RPE65, BLM, ESCO2, ASXL1, B3GLCT, RIPK4, CDAN1, MSSD, TWIST1, NEDD4L, NOTCH1, LRP4, MED12, NECTIN4, CUP2Q35, HOXD13, TP63, ROR2, CHSY1, NAA10, IFT43,
MKKS, SMOC1, WDR35, FBLN1, DYNC2I1, BBS4, H19, GJA1, BMPR1B, WASHC5, FGFR2, CDH3, CREBBP, CILK1, HOXD10, BMP4, DHODH, IGF2, ZSWIM6, FGFR1, NECTIN1, FBN2, PIK3CA, FZD4, VAC14,
BHLHA9, HOXA11, GLI3, SDCCAG8, LMBR1, NOG, OFD1, SHH, PTDSS1
